# COVID-19

Organism: Homo sapiens
Source: Comparative Toxicogenomics Database

Marker or mechanism genes (37):
- ABO (ABO, alpha 1-3-N-acetylgalactosaminyltransferase and alpha 1-3-galactosyltransferase): PMID 32558485
- ACE2 (angiotensin converting enzyme 2): PMID 31996437, 32061198, 32081428, 32092392, 32117569
- AGT (angiotensinogen): PMID 32048163
- ATP11A (ATPase phospholipid transporting 11A): PMID 35255492
- BCL11A (BCL11 transcription factor A): PMID 35255492
- BTK (Bruton tyrosine kinase): PMID 32503877
- CCL2 (C-C motif chemokine ligand 2): PMID 31986264
- CCL3 (C-C motif chemokine ligand 3): PMID 31986264
- CCR2 (C-C motif chemokine receptor 2): PMID 33307546
- CD209 (CD209 molecule): PMID 35255492
- CRP (C-reactive protein): PMID 32534021
- CSF3 (colony stimulating factor 3): PMID 31986264
- CXCL10 (C-X-C motif chemokine ligand 10): PMID 31986264
- CXCL8 (C-X-C motif chemokine ligand 8): PMID 32161940
- F8 (coagulation factor VIII): PMID 35255492
- FUT2 (fucosyltransferase 2 (H blood group)): PMID 35255492
- HCK (HCK proto-oncogene, Src family tyrosine kinase): PMID 33617879
- ICAM5 (intercellular adhesion molecule 5): PMID 35255492
- IFNAR2 (interferon alpha and beta receptor subunit 2): PMID 33307546
- IL10 (interleukin 10): PMID 31986264, 32161940
- IL10RB (interleukin 10 receptor subunit beta): PMID 35255492
- IL1B (interleukin 1 beta): PMID 32171193
- IL2 (interleukin 2): PMID 31986264
- IL2RA (interleukin 2 receptor subunit alpha): PMID 32026671, 32161940
- IL6 (interleukin 6): PMID 32026671, 32161940, 32171193, 32534021
- IL7 (interleukin 7): PMID 31986264
- LZTFL1 (leucine zipper transcription factor like 1): PMID 32558485, 32998156
- MUC1 (mucin 1, cell surface associated): PMID 35255492
- OAS1 (2'-5'-oligoadenylate synthetase 1): PMID 35835913
- PLSCR1 (phospholipid scramblase 1): PMID 35255492
- SELE (selectin E): PMID 35255492
- TMEM106B (transmembrane protein 106B): PMID 33686287
- TMPRSS2 (transmembrane serine protease 2): PMID 32142651, 32165541, 32404436
- TMPRSS4 (transmembrane serine protease 4): PMID 32404436
- TNF (tumor necrosis factor): PMID 31986264
- TYK2 (tyrosine kinase 2): PMID 33307546
- UGCG (UDP-glucose ceramide glucosyltransferase): PMID 33639165

Therapeutic target genes (2):
- BSG (basigin (Ok blood group)): PMID 32307653
- ACE2 (angiotensin converting enzyme 2): PMID 31996437, 32061198, 32081428, 32092392, 32117569

Identifier: MESH:D000086382
